Organism: Mus musculus
Source: Gene Ontology annotations
Aspect: biological process
Evidence codes: IBA biological aspect of ancestor; IDA direct assay; IEA electronic annotation; IMP mutant phenotype; ISO sequence orthology; ISS sequence or structural similarity

Genes annotated directly (12):
- Desi1 (desumoylating isopeptidase 1): involved in, IDA PMID:22370726
- Hint1 (histidine triad nucleotide binding protein 1): involved in, IMP PMID:31088288; IEA; ISO
- Semp2l1 (SUMO/sentrin specific peptidase 2-like 1): involved in, IBA; IEA
- Semp2l2a (SUMO/sentrin specific peptidase 2-like 2A): involved in, IBA; IEA
- Semp2l2b (SUMO/sentrin specific peptidase 2-like 2B): involved in, IBA; IEA
- Senp1 (SUMO1/sentrin specific peptidase 1): acts upstream of or within, IDA PMID:15767674; IMP (occurs in embryo) PMID:15923632; IDA PMID:17981124; IDA PMID:22942423 | involved in, IDA PMID:20233849; IBA; IEA; ISO
- Senp2 (SUMO/sentrin specific peptidase 2): acts upstream of or within, IDA PMID:15767674; IMP PMID:20417598; IDA PMID:21183956 | involved in, IDA PMID:12419228; IDA PMID:20194620; IBA; IEA; 1 more
- Senp3 (SUMO/sentrin specific peptidase 3): involved in, ISS; IBA; IEA; ISO
- Senp5 (SUMO/sentrin specific peptidase 5): involved in, IBA
- Senp6 (SUMO/sentrin specific peptidase 6): involved in, ISS; IBA; ISO
- Senp7 (SUMO1/sentrin specific peptidase 7): involved in, IDA PMID:28095500; IBA
- Uspl1 (ubiquitin specific peptidase like 1): involved in, ISS; IBA; ISO

GO term: protein desumoylation
The process in which a SUMO protein (small ubiquitin-related modifier) is cleaved from its target protein.
Identifier: GO:0016926
Synonyms: desumoylation; protein desumolation
Parent terms: is a peptidyl-lysine modification; is a protein modification by small protein removal
